Organism: Mus musculus
Source: miEAA, miRTarBase mature

microRNAs (1):
mmu-miR-15a-5p

microRNA set: Cdh22
